# congenital disorder of glycosylation Ig

Organism: Homo sapiens
Source: Alliance of Genome Resources disease annotations
Evidence codes: IAGP association of genotype and phenotype

A congenital disorder of glycosylation I that is characterized by facial dysmorphism (prominent forehead, large ears, thin upper lip), generalized hypotonia, feeding difficulties, moderate to severe developmental delay, progressive microcephaly, frequent upper respiratory tract infections due to impaired immunity with decreased immunoglobulin levels, and decreased coagulation factors and has material basis in homozygous or compound heterozygous mutation in the gene encoding dolichyl-P-mannose:Man-7-GlcNAc-2-PP-dolichyl-alpha-6-mannosyltransferase on chromosome 22q13.

Associated genes (1):
- ALG12 (ALG12 alpha-1,6-mannosyltransferase): implicated, IAGP

Identifier: DOID:0080559
Synonyms: ALG12-congenital disorder of glycosylation; ALG12-RELATED DISORDER; CDG1G; CDG Ig; CDGIg; congenital disorder of glycosylation 1g
Parent terms: is a congenital disorder of glycosylation type I; is a autosomal recessive disease
